Compound: PD091627
Species: Homo sapiens
Database: Probes & Drugs

Targets (11):
- DRD3 (dopamine receptor D3): biochemical pActivity 7.79
- HRH1 (histamine receptor H1): biochemical pActivity 6.01
- SLC6A3 (solute carrier family 6 member 3): biochemical pActivity 6.89
- HTR1A (5-hydroxytryptamine receptor 1A): biochemical pActivity 6.38
- SLC6A4 (solute carrier family 6 member 4): biochemical pActivity 7.05
- SIGMAR1 (sigma receptor chaperone 1): biochemical pActivity 7.47
- HTR2C (5-hydroxytryptamine receptor 2C): biochemical pActivity 5.97
- HTR2A (5-hydroxytryptamine receptor 2A): biochemical pActivity 6.97
- DRD2 (dopamine receptor D2): biochemical pActivity 6.91
- DRD4 (dopamine receptor D4): biochemical pActivity 6.75
- SLC18A3 (solute carrier family 18 member A3): biochemical pActivity 6.23
